GO term: glucose 1-dehydrogenase [NAD(P)+] activity
Species: Escherichia coli K-12
Database: Gene Ontology annotations
Description: Catalysis of the reaction: beta-D-glucose + NAD(P)+ = D-glucono-1,5-lactone + NAD(P)H.
Identifier: GO:0047936
Parent terms: is a glucose dehydrogenase activity; is a oxidoreductase activity, acting on the CH-OH group of donors, NAD or NADP as acceptor
Child terms with annotated genes: glucose 1-dehydrogenase (NAD+) activity (1)
Aspect: molecular function
Evidence codes: IEA electronic annotation

Genes annotated directly (1):
- ygfF (putative oxidoreductase YgfF): enables, IEA
